primary spontaneous pneumothorax
Xenopus laevis, Alliance of Genome Resources disease annotations

A pneumothorax that is characterized by an abnormal accumulation of air in the space between the lungs and the chest cavity that can result in the partial or complete collapse of a lung.

Identifier: DOID:0080218
Synonyms: familial spontaneous pneumothorax
Parent terms: is a pneumothorax
Evidence codes: IEA electronic annotation

Associated genes (1):
- flcn.S (folliculin S homeolog): implicated via orthology, IEA based on FLCN (Hsa)
